Regulation of mitotic cell cycle
Rattus norvegicus, Reactome, Enrichment Map gene sets

Identifier: R-RNO-453276.1
Note: members projected from human orthologs

Genes (73):
- Psmb1 (proteasome 20S subunit beta 1)
- Psmc6 (proteasome 26S subunit, ATPase 6)
- Mad2l1 (mitotic arrest deficient 2 like 1)
- Aurkb (aurora kinase B)
- Psmb6l1 (proteasome 20S subunit beta 6 like 1)
- Ccna1 (cyclin A1)
- Rps27a (ribosomal protein S27a)
- Psma6 (proteasome 20S subunit alpha 6)
- Ubbl1 (ubiquitin B like 1)
- Skp1 (S-phase kinase-associated protein 1)
- Cdc27 (cell division cycle 27)
- Bub1b (BUB1 mitotic checkpoint serine/threonine kinase B)
- Psmb3 (proteasome 20S subunit beta 3)
- Cdc16 (cell division cycle 16)
- Psmb4 (proteasome 20S subunit beta 4)
- Cdc20 (cell division cycle 20)
- Psmc4 (proteasome 26S subunit, ATPase 4)
- Ube2d1 (ubiquitin-conjugating enzyme E2D 1)
- Fbxo5 (F-box protein 5)
- Ubc (ubiquitin C)
- Cdc26 (cell division cycle 26)
- Psmd6 (proteasome 26S subunit, non-ATPase 6)
- Psmb7 (proteasome 20S subunit beta 7)
- Ube2s (ubiquitin-conjugating enzyme E2S)
- Psmd3 (proteasome 26S subunit, non-ATPase 3)
- Psma7 (proteasome 20S subunit alpha 7)
- Skp2 (S-phase kinase associated protein 2)
- Psmd2 (proteasome 26S subunit ubiquitin receptor, non-ATPase 2)
- Psmb6 (proteasome 20S subunit beta 6)
- Psmd11 (proteasome 26S subunit, non-ATPase 11)
- Rb1 (RB transcriptional corepressor 1)
- Anapc7 (anaphase promoting complex subunit 7)
- Cdc23 (cell division cycle 23)
- Adrm1 (ADRM1 26S proteasome ubiquitin receptor)
- Psmd1 (proteasome 26S subunit, non-ATPase 1)
- Psmb2 (proteasome 20S subunit beta 2)
- Pttg1 (PTTG1 regulator of sister chromatid separation, securin)
- Anapc2 (anaphase promoting complex subunit 2)
- Ube2c (ubiquitin-conjugating enzyme E2C)
- Btrc (beta-transducin repeat containing E3 ubiquitin protein ligase)
- Ccna2 (cyclin A2)
- Psmd13 (proteasome 26S subunit, non-ATPase 13)
- Plk1 (polo-like kinase 1)
- Psmc5 (proteasome 26S subunit, ATPase 5)
- Psma5 (proteasome 20S subunit alpha 5)
- Ubb (ubiquitin B)
- Psmd8 (proteasome 26S subunit, non-ATPase 8)
- Psmd14 (proteasome 26S subunit, non-ATPase 14)
- Psma3 (proteasome 20S subunit alpha 3)
- Cdk1 (cyclin-dependent kinase 1)
- Anapc5 (anaphase-promoting complex subunit 5)
- Psmd7 (proteasome 26S subunit, non-ATPase 7)
- Anapc16 (anaphase promoting complex subunit 16)
- Aurka (aurora kinase A)
- Anapc15 (anaphase promoting complex subunit 15)
- Psma2 (proteasome 20S subunit alpha 2)
- Psma1 (proteasome 20S subunit alpha 1)
- Cul1 (cullin 1)
- Psmd12 (proteasome 26S subunit, non-ATPase 12)
- Cdc14a (cell division cycle 14A)
- Psma4 (proteasome 20S subunit alpha 4)
- Psmc3 (proteasome 26S subunit, ATPase 3)
- Anapc1 (anaphase promoting complex subunit 1)
- Anapc4 (anaphase promoting complex subunit 4)
- Psmc1 (proteasome 26S subunit, ATPase 1)
- Psmc2 (proteasome 26S subunit, ATPase 2)
- Fzr1 (fizzy and cell division cycle 20 related 1)
- Cdk2 (cyclin dependent kinase 2)
- Psmb5 (proteasome 20S subunit beta 5)
- Anapc10 (anaphase promoting complex subunit 10)
- Ccnb1 (cyclin B1)
- Ube2e1 (ubiquitin-conjugating enzyme E2E 1)
- Nek2l1 (NIMA (never in mitosis gene a)-related kinase 2-like 1)
